Squamous cell neoplasm
Homo sapiens, miEAA, MNDR precursor

microRNAs (38):
hsa-let-7b, hsa-let-7c, hsa-let-7d, hsa-let-7e, hsa-mir-129-1, hsa-mir-129-2, hsa-mir-135b, hsa-mir-146b, hsa-mir-149, hsa-mir-181a-1, hsa-mir-181a-2, hsa-mir-181b-1, hsa-mir-181b-2, hsa-mir-181c, hsa-mir-181d, hsa-mir-197, hsa-mir-21, hsa-mir-210, hsa-mir-212, hsa-mir-214, hsa-mir-218-1, hsa-mir-218-2, hsa-mir-221, hsa-mir-222, hsa-mir-224,
hsa-mir-23a, hsa-mir-23b, hsa-mir-25, hsa-mir-338, hsa-mir-34a, hsa-mir-361, hsa-mir-378a, hsa-mir-489, hsa-mir-515-1, hsa-mir-515-2, hsa-mir-520h, hsa-mir-92a-1, hsa-mir-92a-2
